NONMMUG042878
Mus musculus, miEAA, NPInter mature

microRNAs (2):
mmu-miR-186-5p mmu-miR-22-3p
